IRF1 (interferon regulatory factor 1)
Homo sapiens, LncTarD

Positively regulated targets (1):
- IRF1-AS: Oesophageal squamous cell carcinoma, immunotherapies(+);cell growth(+); PMID 31173852
